GO term: centriole-centriole cohesion
Species: Gallus gallus
Database: Gene Ontology annotations
Description: The cell cycle process in which the two centrioles within a centrosome remain tightly paired.
Identifier: GO:0010457
Parent terms: is a cell cycle process; part of centrosome cycle
Aspect: biological process
Evidence codes: IBA biological aspect of ancestor; IEA electronic annotation

Genes annotated directly (4):
- CEP44 (centrosomal protein 44): involved in, IBA; IEA
- CNTLN (centlein, centrosomal protein): involved in, IBA; IEA
- RTTN (rotatin): involved in, IBA
- SGO1 (shugoshin 1): involved in, IBA

Genes annotated directly: involved in, IEA (5):
CEP135, CCDC102B, NIN, CROCC, CEP250
